ribonucleoside diphosphate metabolic process
Homo sapiens, Gene Ontology annotations

The chemical reactions and pathways involving a ribonucleoside diphosphate, a compound consisting of a nucleobase linked to a ribose sugar esterified with diphosphate on the sugar.

Identifier: GO:0009185
Synonyms: ribonucleoside diphosphate metabolism
Parent terms: is a nucleoside diphosphate metabolic process
Child terms with annotated genes: purine ribonucleoside diphosphate metabolic process (57); ribonucleoside diphosphate biosynthetic process (12); ribonucleoside diphosphate catabolic process (48); pyrimidine ribonucleoside diphosphate metabolic process (9)
Aspect: biological process
Evidence codes: IDA direct assay; IEA electronic annotation

Genes annotated directly (3):
- RRM1 (ribonucleotide reductase catalytic subunit M1): involved in, IDA PMID:16376858; IEA
- RRM2 (ribonucleotide reductase regulatory subunit M2): involved in, IDA PMID:16376858; IEA
- RRM2B (ribonucleotide reductase regulatory TP53 inducible subunit M2B): involved in, IDA PMID:16376858; IEA

Complexes and other annotated entities (2):
- Ribonucleoside-diphosphate reductase RR1 complex, RRM2 variant: involved in, IDA PMID:16376858
- Ribonucleoside-diphosphate reductase RR1 complex, RRM2B variant: involved in, IDA PMID:16376858

Further genes annotated to more specific terms (68):
CMPK1, ALDOC, ENTPD7, AK9, UMPS, ALDOA, ENTPD5, ENTPD1, ADPGK, GCK, AK3, ENO2, NUDT5, FOXK1, PGK1, AK4, ENO3, PGAM2, BPGM, ALDOB, PFKFB4, ENTPD8, PKM, TPI1, AMPD3,
AK5, ENTPD3, NT5E, PGAM4, AK2, HK1, LDHA, AK4P3, GUK1, ENTPD4, HK2, ENTPD6, CARD11, AK1, DLG2, MPP1, PKLR, PGM1, PFKFB1, TJP2, PGAM1, GAPDHS, MAGI3, PFKFB2, BAD,
HK3, GAPDH, PFKL, CAD, ENO1, UCP2, PFKM, PFKP, PFKFB3, DHODH, GPI, CASK, ENO4, NUDT18, PGK2, FOXK2, DLG1, HKDC1
